SOCS4
Homo sapiens, miEAA, NPInter mature

microRNAs (11):
- hsa-miR-1251-5p
- hsa-miR-203a-3p
- hsa-miR-2052
- hsa-miR-2115-3p
- hsa-miR-3148
- hsa-miR-4307
- hsa-miR-526b-3p
- hsa-miR-548n
- hsa-miR-606
- hsa-miR-615-3p
- hsa-miR-657
